Stard8
Mus musculus, miEAA, miRTarBase mature

microRNAs (12):
- mmu-miR-669f-3p
- mmu-miR-466m-3p
- mmu-miR-297b-3p
- mmu-miR-669m-3p
- mmu-miR-466a-3p
- mmu-miR-466f-3p
- mmu-miR-466e-3p
- mmu-miR-466o-3p
- mmu-miR-467g
- mmu-miR-466n-3p
- mmu-miR-467f
- mmu-miR-466d-3p
